familial isolated arrhythmogenic ventricular dysplasia, left dominant form
Homo sapiens, GenCC gene-disease validity submissions

Identifier: MONDO:0017401

Genes (11):
- LDB3 (LIM domain binding 3): supportive (autosomal dominant, Orphanet) PMID:25041374
- TMEM43 (transmembrane protein 43): supportive (autosomal dominant, Orphanet) PMID:20301310
- JUP (junction plakoglobin): supportive (autosomal dominant, Orphanet) PMID:20301310
- DSG2 (desmoglein 2): supportive (autosomal dominant, Orphanet) PMID:20301310
- TTN (titin): supportive (autosomal dominant, Orphanet) PMID:21810661
- PKP2 (plakophilin 2): supportive (autosomal dominant, Orphanet) PMID:20301310
- DSC2 (desmocollin 2): supportive (autosomal dominant, Orphanet) PMID:20301310
- LMNA (lamin A/C): supportive (autosomal dominant, Orphanet) PMID:22199124 PMID:23736219
- DSP (desmoplakin): supportive (autosomal dominant, Orphanet) PMID:20301310
- CTNNA3 (catenin alpha 3): supportive (autosomal dominant, Orphanet) PMID:23136403
- TGFB3 (transforming growth factor beta 3): supportive (autosomal dominant, Orphanet) PMID:20301310
